Organism: Homo sapiens
Source: miEAA, miRWalk GO mature

microRNAs (59):
hsa-miR-103a-3p hsa-miR-124-3p hsa-miR-125b-5p hsa-miR-1296-5p hsa-miR-130a-3p hsa-miR-130b-3p hsa-miR-140-5p hsa-miR-143-3p hsa-miR-146a-5p hsa-miR-149-3p hsa-miR-149-5p hsa-miR-155-5p hsa-miR-16-5p hsa-miR-181a-5p hsa-miR-181d-5p hsa-miR-183-5p hsa-miR-184 hsa-miR-185-5p hsa-miR-186-5p hsa-miR-18a-5p hsa-miR-192-5p hsa-miR-193b-3p hsa-miR-196a-5p hsa-miR-19a-3p hsa-miR-19b-3p
hsa-miR-21-5p hsa-miR-215-5p hsa-miR-26a-5p hsa-miR-26b-5p hsa-miR-296-3p hsa-miR-302a-3p hsa-miR-302b-3p hsa-miR-302c-3p hsa-miR-302d-3p hsa-miR-32-5p hsa-miR-324-5p hsa-miR-326 hsa-miR-331-3p hsa-miR-335-5p hsa-miR-338-3p hsa-miR-340-5p hsa-miR-34a-5p hsa-miR-372-3p hsa-miR-374b-5p hsa-miR-421 hsa-miR-423-3p hsa-miR-423-5p hsa-miR-425-3p hsa-miR-451a hsa-miR-484
hsa-miR-503-5p hsa-miR-542-5p hsa-miR-5787 hsa-miR-708-5p hsa-miR-744-5p hsa-miR-760 hsa-miR-877-3p hsa-miR-92a-3p hsa-miR-93-3p

microRNA set: GO0060644 mammary gland epithelial cell differentiation
